Organism: Homo sapiens
Source: Rat Genome Database disease ontology annotations
Evidence codes: HEP high-throughput expression pattern; IAGP association of genotype and phenotype

Genes annotated directly (6):
- ABCB1 (ATP binding cassette subfamily B member 1): HEP PMID:29602771
- CHIT1 (chitinase 1): IAGP PMID:17693102
- GPA33 (glycoprotein A33): HEP PMID:29602771
- IL32 (interleukin 32): HEP PMID:25143364
- KIT (KIT proto-oncogene, receptor tyrosine kinase): HEP PMID:29602771
- TLR4 (toll like receptor 4): IAGP PMID:25928077

Disease: Latent Tuberculosis
The dormant form of TUBERCULOSIS where the person shows no obvious symptoms and no sign of the causative agent (Mycobacterium tuberculosis) in the SPUTUM despite being positive for tuberculosis infection skin test.
Identifier: DOID:9007432
Synonyms: Latent Tuberculoses; Latent Tuberculosis Infection; Latent Tuberculosis Infections
Parent terms: is a tuberculosis
